axoneme assembly (GO:0035082)
Drosophila melanogaster, FlyEnrichr library GO Biological Process 2018

Set type: genes annotated to a Gene Ontology biological process

Genes (13):
- Cby (Chibby)
- CCDC151 (Coiled-coil domain containing protein 151)
- CG10510 (uncharacterized protein)
- CG10958 (uncharacterized protein)
- CG30259 (uncharacterized protein)
- dila (dilatory)
- l(2)41Ab (lethal (2) 41Ab)
- Mks1 (Meckel syndrome, type 1)
- Rsph1 (Radial spoke head protein 1)
- Rsph9 (Radial spoke head protein 9)
- tilB (touch insensitive larva B)
- TTLL3B (Tubulin tyrosine ligase-like 3B)
- Zmynd10 (Zinc finger MYND-type containing 10)
